# vacuolar lumen

Organism: Rattus norvegicus
Source: Gene Ontology annotations
Aspect: cellular component
Evidence codes: ISO sequence orthology

The volume enclosed within the vacuolar membrane.

Genes annotated directly (1):
- Cln5 (CLN5 lysosomal BMP synthase): located in, ISO

Further genes annotated to more specific terms (36):
- Hspa8 (heat shock protein family A (Hsp70) member 8)
- Hsp90ab1 (heat shock protein 90 alpha family class B member 1)
- Rnase1 (ribonuclease A family member 1, pancreatic)
- Rnaset2 (ribonuclease T2)
- Lgmn (legumain)
- Neu4 (neuraminidase 4)
- Npc2 (NPC intracellular cholesterol transporter 2)
- Sgsh (N-sulfoglucosamine sulfohydrolase)
- Prtn3 (proteinase 3)
- Naglu (N-acetyl-alpha-glucosaminidase)
- Pdgfrb (platelet derived growth factor receptor beta)
- Nsg2 (neuronal vesicle trafficking associated 2)
- Neu1 (neuraminidase 1)
- Lamp2 (lysosome associated membrane protein 2)
- Spata31 (spermatogenesis associated 31)
- Gusb (glucuronidase, beta)
- Man2b1 (mannosidase, alpha, class 2B, member 1)
- Epdr1 (ependymin related 1)
- Pld3 (phospholipase D family, member 3)
- Cubn (cubilin)
- Faslg (Fas ligand)
- Scarb2 (scavenger receptor class B, member 2)
- Snrnp70 (small nuclear ribonucleoprotein U1 subunit 70)
- Man2b2 (mannosidase, alpha, class 2B, member 2)
- Plbd2 (phospholipase B domain containing 2)
- Acp2 (acid phosphatase 2, lysosomal)
- Gba1 (glucosylceramidase beta 1)
- Gaa (alpha glucosidase)
- Idua (alpha-L-iduronidase)
- Zp3r (zona pellucida 3 receptor)
- Hsp90aa1 (heat shock protein 90 alpha family class A member 1)
- Ids (iduronate 2-sulfatase)
- Hgsnat (heparan-alpha-glucosaminide N-acetyltransferase)
- Prss57 (serine protease 57)
- Nsg1 (neuronal vesicle trafficking associated 1)
- Dapk2 (death-associated protein kinase 2)

Identifier: GO:0005775
Parent terms: is a intracellular organelle lumen; part of vacuole
Child terms with annotated genes: autophagosome lumen (1); azurophil granule lumen (2); lysosomal lumen (32); autolysosome lumen (1)
